Organism: Homo sapiens
Source: Enrichr library CellMarker Augmented 2021
Set type: marker genes of a cell type
Resource: http://biocc.hrbmu.edu.cn/CellMarker/

Genes (95):
- TM4SF1 (transmembrane 4 L six family member 1)
- PLAU (plasminogen activator, urokinase)
- MICAL2 (microtubule associated monooxygenase, calponin and LIM domain containing 2)
- CCDC68 (coiled-coil domain containing 68)
- DLC1 (DLC1 Rho GTPase activating protein)
- PEAR1 (platelet endothelial aggregation receptor 1)
- CAV1 (caveolin 1)
- FAM114A1 (family with sequence similarity 114 member A1)
- CFB (complement factor B)
- ABCC3 (ATP binding cassette subfamily C member 3)
- BCAR3 (BCAR3 adaptor protein, NSP family member)
- TGM2 (transglutaminase 2)
- ITGA3 (integrin subunit alpha 3)
- IGFBP6 (insulin like growth factor binding protein 6)
- NRP1 (neuropilin 1)
- TNS3 (tensin 3)
- CXCL1 (C-X-C motif chemokine ligand 1)
- MMP14 (matrix metallopeptidase 14)
- CFI (complement factor I)
- PXDC1 (PX domain containing 1)
- THBS1 (thrombospondin 1)
- PLAT (plasminogen activator, tissue type)
- EPAS1 (endothelial PAS domain protein 1)
- LAMB3 (laminin subunit beta 3)
- CFH (complement factor H)
- FKBP9 (FKBP prolyl isomerase 9)
- PAPSS2 (3'-phosphoadenosine 5'-phosphosulfate synthase 2)
- SYNC (syncoilin, intermediate filament protein)
- TINAGL1 (tubulointerstitial nephritis antigen like 1)
- RBMS2 (RNA binding motif single stranded interacting protein 2)
- ANXA4 (annexin A4)
- KIFC3 (kinesin family member C3)
- INHBA (inhibin subunit beta A)
- LTBP2 (latent transforming growth factor beta binding protein 2)
- SGMS2 (sphingomyelin synthase 2)
- TGFB1I1 (transforming growth factor beta 1 induced transcript 1)
- CTSL (cathepsin L)
- ABLIM3 (actin binding LIM protein family member 3)
- FHL2 (four and a half LIM domains 2)
- P4HA2 (prolyl 4-hydroxylase subunit alpha 2)
- CRIM1 (cysteine rich transmembrane BMP regulator 1)
- TGFBI (transforming growth factor beta induced)
- PTGR1 (prostaglandin reductase 1)
- CD151 (CD151 molecule (Raph blood group))
- AXL (AXL receptor tyrosine kinase)
- CD59 (CD59 molecule (CD59 blood group))
- C1S (complement C1s)
- MMP1 (matrix metallopeptidase 1)
- ROBO4 (roundabout guidance receptor 4)
- EMP1 (epithelial membrane protein 1)
- SPATS2L (spermatogenesis associated serine rich 2 like)
- ANGPTL4 (angiopoietin like 4)
- LTBR (lymphotoxin beta receptor)
- C3 (complement C3)
- ADGRF5 (adhesion G protein-coupled receptor F5)
- MYL9 (myosin light chain 9)
- PLSCR4 (phospholipid scramblase 4)
- PDLIM5 (PDZ and LIM domain 5)
- CTSB (cathepsin B)
- MET (MET proto-oncogene, receptor tyrosine kinase)
- HSPG2 (heparan sulfate proteoglycan 2)
- EHD2 (EH domain containing 2)
- SDC4 (syndecan 4)
- IGFBP4 (insulin like growth factor binding protein 4)
- NPAS2 (neuronal PAS domain protein 2)
- IGFBP7 (insulin like growth factor binding protein 7)
- OSMR (oncostatin M receptor)
- TNS2 (tensin 2)
- SAMD4A (sterile alpha motif domain containing 4A)
- MYOF (myoferlin)
- IL1R1 (interleukin 1 receptor type 1)
- SERPINE1 (serpin family E member 1)
- MGLL (monoglyceride lipase)
- HRH1 (histamine receptor H1)
- ITPRIPL2 (ITPRIP like 2)
- A4GALT (alpha 1,4-galactosyltransferase (P1PK blood group))
- NNMT (nicotinamide N-methyltransferase)
- GPRC5A (G protein-coupled receptor class C group 5 member A)
- TNS1 (tensin 1)
- NT5E (5'-nucleotidase ecto)
- FNDC3B (fibronectin type III domain containing 3B)
- SRPX2 (sushi repeat containing protein X-linked 2)
- CDC42EP1 (CDC42 effector protein 1)
- S100A16 (S100 calcium binding protein A16)
- PRSS23 (serine protease 23)
- AFAP1L1 (actin filament associated protein 1 like 1)
- FN1 (fibronectin 1)
- GSN (gelsolin)
- SYNPO (synaptopodin)
- RARRES1 (retinoic acid receptor responder 1)
- RIN2 (Ras and Rab interactor 2)
- DAB2 (DAB adaptor protein 2)
- CAV2 (caveolin 2)
- PARVA (parvin alpha)
- CXCL2 (C-X-C motif chemokine ligand 2)

Set: Cancer cell:Esophagus
